isocitrate dehydrogenase (NAD+) activity
Schizosaccharomyces pombe, Gene Ontology annotations

Catalysis of the reaction: isocitrate + NAD+ = 2-oxoglutarate + CO2 + NADH.

Identifier: GO:0004449
Synonyms: isocitrate dehydrogenase (NAD) activity; isocitrate:NAD+ oxidoreductase (decarboxylating); NAD dependent isocitrate dehydrogenase activity; NAD isocitrate dehydrogenase activity; NAD isocitric dehydrogenase activity; NAD-linked isocitrate dehydrogenase activity
Parent terms: is a isocitrate dehydrogenase [NAD(P)+] activity
Aspect: molecular function
Evidence codes: EXP inferred from experiment; IBA biological aspect of ancestor; IEA electronic annotation

Genes annotated directly (2):
- idh1 (isocitrate dehydrogenase (NAD(+)) Idh1): contributes to, EXP (part of tricarboxylic acid cycle) PMID:7903653 | enables, EXP PMID:10975257; IEA; IBA
- idh2 (isocitrate dehydrogenase (NAD(+)) Idh2): contributes to, EXP (part of tricarboxylic acid cycle) PMID:7903653 | enables, IEA
